GO term: endoplasmic reticulum organization
Species: Caenorhabditis elegans
Database: Gene Ontology annotations
Description: A process that is carried out at the cellular level which results in the assembly, arrangement of constituent parts, or disassembly of the endoplasmic reticulum.
Identifier: GO:0007029
Synonyms: endoplasmic reticulum organisation; ER organisation
Parent terms: is a organelle organization; part of endomembrane system organization
Child terms with annotated genes: protein insertion into ER membrane (13); endoplasmic reticulum tubular network organization (4); endoplasmic reticulum membrane organization (11)
Aspect: biological process
Evidence codes: IBA biological aspect of ancestor; IEA electronic annotation; IMP mutant phenotype

Genes annotated directly (8):
- atln-2 (GB1/RHD3-type G domain-containing protein): involved in, IBA
- B0511.12 (Pecanex-like protein): involved in, IBA
- ccm-3 (Programmed cell death protein 10 homolog): involved in, IMP (occurs in excretory canal) PMID:25743393
- gbf-1 (Golgi-specific brefeldin A-resistance guanine nucleotide exchange factor 1 homolog): involved in, IMP PMID:23840591
- hut-1 (UAA transporter): involved in, IMP PMID:19270184
- K05C4.2 (Protein jagunal homolog): involved in, IEA; IBA
- lpin-1 (LNS2/PITP domain-containing protein): involved in, IMP PMID:19494125; IMP PMID:19494126
- ostd-1 (Dolichyl-diphosphooligosaccharide--protein glycosyltransferase subunit 2): involved in, IMP PMID:24130834

Further genes annotated to more specific terms (27):
- asna-1 (ATPase asna-1)
- C14A4.8 (Major sperm protein)
- ccdc-47 (PAT complex subunit CCDC47)
- cee-1 (Get4 family protein)
- emc-1 (ER membrane protein complex subunit 1;WD_REPEATS_REGION domain-containing protein)
- emc-2 (ER membrane protein complex subunit 2)
- emc-3 (ER membrane protein complex subunit 3)
- emc-5 (Membrane magnesium transporter)
- emc-6 (ER membrane protein complex subunit 6)
- F25H2.4 (MPN domain-containing protein)
- F42G2.5 (Major sperm protein)
- F54H5.3 (Major sperm protein)
- F58E6.5 (Major sperm protein)
- K10B2.4 (Protein Asterix)
- lnp-1 (Endoplasmic reticulum junction formation protein lunapark;Endoplasmic reticulum junction formation protein lunapark-1)
- npp-25 (Transmembrane protein 33;Transmembrane protein 33 homolog)
- osm-10 (Major sperm protein)
- rab-1 (RAB family)
- ret-1 (Reticulon-like protein)
- T19C3.4 (HVA22/TB2/DP1 family protein)
- tram-1 (Translocating chain-associated membrane protein)
- vpr-1 (Major sperm protein)
- wrb-1 (Guided entry of tail-anchored proteins factor 1)
- Y38F2AR.10 (Major sperm protein)
- Y43F8C.7 (ER membrane protein complex subunit 10)
- Y66D12A.8 (STING ER exit protein)
- ZC196.2 (Major sperm protein)
